Organism: Homo sapiens
Source: Human Phenotype Ontology gene annotations

Genes with this phenotype in their diseases (11):
- AKT1 (AKT serine/threonine kinase 1): Meningioma (ORPHA:2495, very rare)
- BAP1 (BRCA1 associated deubiquitinase 1): Meningioma (ORPHA:2495, very rare)
- NF2 (NF2, moesin-ezrin-radixin like (MERLIN) tumor suppressor): Meningioma (ORPHA:2495, very rare)
- PDGFB (platelet derived growth factor subunit B): Meningioma (ORPHA:2495, very rare)
- PIK3CA (phosphatidylinositol-4,5-bisphosphate 3-kinase catalytic subunit alpha): Meningioma (ORPHA:2495, very rare)
- SMARCB1 (SWI/SNF related BAF chromatin remodeling complex subunit B1): Meningioma (ORPHA:2495, very rare)
- SMARCE1 (SWI/SNF related BAF chromatin remodeling complex subunit E1): Meningioma (ORPHA:2495, very rare)
- SMO (smoothened, frizzled class receptor): Meningioma (ORPHA:2495, very rare)
- SUFU (SUFU negative regulator of hedgehog signaling): Meningioma (ORPHA:2495, very rare)
- TERT (telomerase reverse transcriptase): Meningioma (ORPHA:2495, very rare)
- TRAF7 (TNF receptor associated factor 7): Meningioma (ORPHA:2495, very rare)

Phenotype: Neoplasm of the posterior pituitary
The presence of a neoplasm (tumor) in the neurohypophysis, which is also known as the posterior lobe of the hypophysis.
Identifier: HP:0011752
Synonyms: Neoplasm of the neurohypophysis
Parent terms: is a Abnormal posterior pituitary morphogenesis
